chronic conjunctivitis
Homo sapiens, Harmonizome dataset DISEASES Text-mining Gene-Disease Association Evidence Scores

Set type: disease
Association: gene-disease associations from automated text-mining of biomedical literature
Measurement: association by text-mining

Genes (121):
- HRH1 (histamine receptor H1)
- RNASE3 (ribonuclease A family member 3)
- CCL11 (C-C motif chemokine ligand 11)
- PTGER3 (prostaglandin E receptor 3)
- EIF3K (eukaryotic translation initiation factor 3 subunit K)
- SOCS5 (suppressor of cytokine signaling 5)
- CMA1 (chymase 1)
- IL4 (interleukin 4)
- CHIA (chitinase acidic)
- TSPO (translocator protein)
- CD4 (CD4 molecule)
- IGHE (immunoglobulin heavy constant epsilon)
- ICAM1 (intercellular adhesion molecule 1)
- GPR32 (G protein-coupled receptor 32)
- PTGDS (prostaglandin D2 synthase)
- TSLP (thymic stromal lymphopoietin)
- EPX (eosinophil peroxidase)
- WDR13 (WD repeat domain 13)
- TNFSF4 (TNF superfamily member 4)
- SLPI (secretory leukocyte peptidase inhibitor)
- MS4A2 (membrane spanning 4-domains A2)
- TLR3 (toll like receptor 3)
- CCR3 (C-C motif chemokine receptor 3)
- ALB (albumin)
- CRLF2 (cytokine receptor like factor 2)
- CD79A (CD79a molecule)
- RNASE2 (ribonuclease A family member 2)
- NFKBIZ (NFKB inhibitor zeta)
- PTGDR2 (prostaglandin D2 receptor 2)
- RP2 (RP2 activator of ARL3 GTPase)
- IL33 (interleukin 33)
- GPR135 (G protein-coupled receptor 135)
- VCAM1 (vascular cell adhesion molecule 1)
- SEMA7A (semaphorin 7A (JohnMiltonHagen blood group))
- CD40 (CD40 molecule)
- TAC1 (tachykinin precursor 1)
- PLA2G10 (phospholipase A2 group X)
- NBPF1 (NBPF member 1)
- AFF1 (ALF transcription elongation factor 1)
- SOCS3 (suppressor of cytokine signaling 3)
- NR3C1 (nuclear receptor subfamily 3 group C member 1)
- CISH (cytokine inducible SH2 containing protein)
- TGM1 (transglutaminase 1)
- RENBP (renin binding protein)
- IL13 (interleukin 13)
- CXCL11 (C-X-C motif chemokine ligand 11)
- CASP5 (caspase 5)
- STAT6 (signal transducer and activator of transcription 6)
- NBPF8 (NBPF member 8)
- F2RL1 (F2R like trypsin receptor 1)
- TLR5 (toll like receptor 5)
- SLC5A8 (solute carrier family 5 member 8)
- CCL5 (C-C motif chemokine ligand 5)
- PLA2G2A (phospholipase A2 group IIA)
- POLK (DNA polymerase kappa)
- SRRM1 (serine and arginine repetitive matrix 1)
- IL1B (interleukin 1 beta)
- DCXR (dicarbonyl and L-xylulose reductase)
- CCL25 (C-C motif chemokine ligand 25)
- TNF (tumor necrosis factor)
- MYD88 (MYD88 innate immune signal transduction adaptor)
- FOXP3 (forkhead box P3)
- ANXA1 (annexin A1)
- CD1D (CD1d molecule)
- IL33R (interleukin 33 receptor)
- ITGAM (integrin subunit alpha M)
- IL1A (interleukin 1 alpha)
- HLA-C (major histocompatibility complex, class I, C)
- RNGTT (RNA guanylyltransferase and 5'-phosphatase)
- RELA (RELA proto-oncogene, NF-kB subunit)
- LTF (lactotransferrin)
- NGF (nerve growth factor)
- CCL17 (C-C motif chemokine ligand 17)
- GADD45B (growth arrest and DNA damage inducible beta)
- DLL4 (delta like canonical Notch ligand 4)
- SERPINB1 (serpin family B member 1)
- MCF2 (MCF.2 cell line derived transforming sequence)
- LYZ (lysozyme)
- PTGER4 (prostaglandin E receptor 4)
- SACS (sacsin molecular chaperone)
- FLG (filaggrin)
- CCR4 (C-C motif chemokine receptor 4)
- CCR7 (C-C motif chemokine receptor 7)
- TLR2 (toll like receptor 2)
- ICAM2 (intercellular adhesion molecule 2)
- FLNA (filamin A)
- CXCL10 (C-X-C motif chemokine ligand 10)
- ITGAL (integrin subunit alpha L)
- CYSLTR2 (cysteinyl leukotriene receptor 2)
- ITGA4 (integrin subunit alpha 4)
- JAG2 (jagged canonical Notch ligand 2)
- MIXL1 (Mix paired-like homeobox)
- IL2RA (interleukin 2 receptor subunit alpha)
- PTGDR (prostaglandin D2 receptor)
- CD22 (CD22 molecule)
- TNFSF9 (TNF superfamily member 9)
- WARS1 (tryptophanyl-tRNA synthetase 1)
- CD70 (CD70 molecule)
- TBXA2R (thromboxane A2 receptor)
- PTAFR (platelet activating factor receptor)
- CRB1 (crumbs cell polarity complex component 1)
- CSF2 (colony stimulating factor 2)
- CCR2 (C-C motif chemokine receptor 2)
- BAG1 (BAG cochaperone 1)
- SRCIN1 (SRC kinase signaling inhibitor 1)
- GAN (gigaxonin)
- FCER2 (Fc epsilon receptor II)
- ICAM3 (intercellular adhesion molecule 3)
- PRSS21 (serine protease 21)
- NBPF10 (NBPF member 10)
- IL5 (interleukin 5)
- CCL19 (C-C motif chemokine ligand 19)
- IL10 (interleukin 10)
- TF (transferrin)
- POMC (proopiomelanocortin)
- MMP9 (matrix metallopeptidase 9)
- B2M (beta-2-microglobulin)
- ACP3 (acid phosphatase 3)
- CXCL8 (C-X-C motif chemokine ligand 8)
- IL6 (interleukin 6)
- LYVE1 (lymphatic vessel endothelial hyaluronan receptor 1)
